Esophageal neoplasm
Homo sapiens, Human Phenotype Ontology gene annotations

A tumor (abnormal growth of tissue) of the esophagus.

Identifier: HP:0100751
Synonyms: Esophageal tumor; Esophageal tumour
Parent terms: is a Abnormal esophagus morphology; is a Neoplasm of the gastrointestinal tract; is a Neoplasm of head and neck
Child terms with annotated genes: Esophageal carcinoma (12); Barrett esophagus (7)

Genes with this phenotype in their diseases (15):
- AAGAB (alpha and gamma adaptin binding protein): Punctate palmoplantar keratoderma type 1 (ORPHA:79501, occasional)
- BLM (BLM RecQ like helicase): Bloom syndrome (ORPHA:125, very rare)
- COL14A1 (collagen type XIV alpha 1 chain): Punctate palmoplantar keratoderma type 1 (ORPHA:79501, occasional)
- COL4A5 (collagen type IV alpha 5 chain): X-linked Alport syndrome-diffuse leiomyomatosis (ORPHA:1018, very frequent)
- COL4A6 (collagen type IV alpha 6 chain): X-linked Alport syndrome-diffuse leiomyomatosis (ORPHA:1018, very frequent)
- FH (fumarate hydratase): Hereditary leiomyomatosis and renal cell cancer (ORPHA:523, occasional)
- KIT (KIT proto-oncogene, receptor tyrosine kinase): Gastrointestinal stromal tumor (ORPHA:44890, occasional)
- PDE11A (phosphodiesterase 11A): Carney complex (ORPHA:1359, occasional)
- PDGFRA (platelet derived growth factor receptor alpha): Gastrointestinal stromal tumor (ORPHA:44890, occasional)
- PRKAR1A (protein kinase cAMP-dependent type I regulatory subunit alpha): Carney complex (ORPHA:1359, occasional)
- RHBDF2 (rhomboid 5 homolog 2): Palmoplantar keratoderma-esophageal carcinoma syndrome (ORPHA:2198, very frequent)
- SDHA (succinate dehydrogenase complex flavoprotein subunit A): Gastrointestinal stromal tumor (ORPHA:44890, occasional)
- SDHB (succinate dehydrogenase complex iron sulfur subunit B): Gastrointestinal stromal tumor (ORPHA:44890, occasional)
- SDHC (succinate dehydrogenase complex subunit C): Gastrointestinal stromal tumor (ORPHA:44890, occasional)
- STK11 (serine/threonine kinase 11): Peutz-Jeghers syndrome (ORPHA:2869, occasional)

Further genes annotated to more specific terms (13):
- ASCC1 (activating signal cointegrator 1 complex subunit 1)
- CTHRC1 (collagen triple helix repeat containing 1)
- DCC (DCC netrin 1 receptor)
- DLEC1 (DLEC1 cilia and flagella associated protein)
- ERBB2 (erb-b2 receptor tyrosine kinase 2)
- LZTS1 (leucine zipper tumor suppressor 1)
- MSR1 (macrophage scavenger receptor 1)
- MYH11 (myosin heavy chain 11)
- RAD21 (RAD21 cohesin complex component)
- RNF6 (ring finger protein 6)
- STAT1 (signal transducer and activator of transcription 1)
- TGFBR2 (transforming growth factor beta receptor 2)
- WWOX (WW domain containing oxidoreductase)
